Organism: Mus musculus (genes given as human orthologs)
Source: Harmonizome dataset MPO Gene-Phenotype Associations
Set type: phenotype
Association: gene-phenotype associations from phenotyping studies of knockout mice
Measurement: association by various assays depending on phenotype

Genes (98):
ABL1, AIRE, ALPL, ARIH2, ATP2A2, ATP7A, ATP8A2, ATR, ATXN1, ATXN1L, BACE1, BCL2, BHLHA15, BUB1B, CACNB4, CAVIN3, CD74, CFTR, CNTN1, COL10A1, CTSF, CTSV, CUX1, CYCS, DAB1,
DCR, DERL2, DST, EDNRB, EGFR, ELF3, ERCC2, FOXJ1, FOXN1, FOXP3, FSHR, FTO, GALC, GIMAP1-GIMAP5, GLB1, GPR132, HELLS, HMGB1, HMOX1, HNF1A, HTR3A, HYDIN, IL10, IL2, IL2RA,
INHA, INHBA, INPP5D, KIF26A, LAMA2, LHX3, MAPT, MBD5, MECP2, MED30, MEFV, MMP14, MPV17, MTM1, NCOA3, NDFIP1, NFE2L2, NKX2-3, NOTCH3, NR1H4, OSTM1, PARL, PAX7, PKP3, PLAU,
PLG, PPARGC1A, PTHLH, PTPRS, PTRH2, RAB8A, RAG2, RB1, RELB, RYK, SCGB1A1, SKIL, SLC19A3, SLC40A1, TGFB1, TNIP1, TP73, TRAF2, TWIST2, TWSG1, WWOX, ZDHHC13, ZMPSTE24

Gene set: cachexia
Severe weight loss, wasting of muscle, loss of appetite, and general debility related to a chronic disease. (Human Phenotype Ontology, HP_0004326)
Link: http://www.informatics.jax.org/searches/Phat.cgi?id=MP:0005150
